regulation of mitochondrial fusion
Mus musculus, Gene Ontology annotations

Any process that modulates the frequency, rate or extent of merging of two or more mitochondria within a cell to form a single compartment.

Identifier: GO:0010635
Parent terms: is a regulation of mitochondrion organization; is a regulation of anatomical structure morphogenesis
Regulates: regulates mitochondrial fusion
Child terms with annotated genes: positive regulation of mitochondrial fusion (7); negative regulation of mitochondrial fusion (11)
Aspect: biological process
Evidence codes: IMP mutant phenotype

Genes annotated directly (1):
- Mtch2 (mitochondrial carrier 2): involved in, IMP PMID:30510213

Further genes annotated to more specific terms (17):
- Mfn1 (mitofusin 1)
- Adck1 (aarF domain containing kinase 1)
- Msto1 (misato 1, mitochondrial distribution and morphology regulator)
- Dnm1l (dynamin 1-like)
- Mul1 (mitochondrial ubiquitin ligase activator of NFKB 1)
- Mtfp1 (mitochondrial fission process 1)
- Huwe1 (HECT, UBA and WWE domain containing 1)
- Vat1 (vesicle amine transport 1)
- Pld6 (phospholipase D family member 6)
- Tfrc (transferrin receptor)
- Miso1 (mitochondrial inner membrane subdomain organizer 1)
- Mief1 (mitochondrial elongation factor 1)
- Oma1 (OMA1 zinc metallopeptidase)
- Opa1 (OPA1, mitochondrial dynamin like GTPase)
- Prkn (parkin RBR E3 ubiquitin protein ligase)
- Yme1l1 (YME1-like 1 (S. cerevisiae))
- Bnip3 (BCL2/adenovirus E1B interacting protein 3)
